GO0003085 negative regulation of systemic arterial blood pressure
Mus musculus, miEAA, miRWalk GO mature

microRNAs (4):
mmu-miR-124-3p mmu-miR-375-3p mmu-miR-223-3p mmu-miR-370-3p
